Organism: Candidozyma auris
Source: Gene Ontology annotations
Aspect: molecular function
Evidence codes: IEA electronic annotation

Genes annotated directly (2):
- B9J08_003852: enables, IEA
- B9J08_002188: enables, IEA

GO term: mannan endo-1,6-alpha-mannosidase activity
Catalysis of the random hydrolysis of (1->6)-alpha-D-mannosidic linkages in unbranched (1->6)-mannans.
Identifier: GO:0008496
Synonyms: endo-alpha-D-mannosidase activity
Parent terms: is a alpha-mannosidase activity
